# hepatocyte proliferation

Organism: Gallus gallus
Source: Gene Ontology annotations
Aspect: biological process
Evidence codes: IEA electronic annotation; ISS sequence or structural similarity

The multiplication or reproduction of hepatocytes, resulting in the expansion of a cell population. Hepatocytes form the main structural component of the liver. They are specialized epithelial cells that are organized into interconnected plates called lobules.

Genes annotated directly (3):
- CEBPB (CCAAT/enhancer binding protein beta): involved in, IEA
- IL6 (interleukin 6): involved in, ISS
- TGFA (transforming growth factor alpha): involved in, IEA

Identifier: GO:0072574
Parent terms: is a epithelial cell proliferation
